Structure: Capppp
Species: Caenorhabditis elegans
Database: WormBase anatomy annotations
Description: embryonic cell
Identifier: WBbt:0005883
Parent terms: is a embryonic cell

Genes expressed here (4):
- egl-5 (Homeobox protein egl-5): WBPaper00040986
- hcp-3 (Histone H3-like centromeric protein hcp-3): uncertain, WBPaper00005281
- mab-5 (Homeobox protein mab-5): WBPaper00040986
- pal-1 (Homeobox protein pal-1): WBPaper00004499
